Structure: neuroblast NB3-1
Species: Drosophila melanogaster
Database: Alliance of Genome Resources curated wild-type expression
Description: Neuroblast that delaminates at S3 in the medial column of neuroblasts and generates the RP1, RP3, RP4 and RP5 motorneurons, as well as several interneurons (Schmid et al., 1999). In the embryo, one of these cells can be found in each hemisegment from S1-A9 (Birkholz et al., 2013; Urbach et al., 2016). In the larva, it resumes proliferation in all thoracic segments (Lacin and Truman, 2016). The neurons that develop from this neuroblast after larval hatching form postembryonic lineage 4 (Lacin and Truman, 2016).
Identifier: FBbt:00001394
Synonyms: lineage 4 neuroblast; lineage NB3-1 neuroblast; NB 4; neuroblast 4; neuroblast NB3-1
Parent terms: is a stage 3 neuroblast; is a segmentally-repeated neuroblast

Genes expressed here (9):
- svp (seven up): (embryonic stage 11, in situ reporter) PMID:1295739
- Dr (Drop): (embryonic stage, immunohistochemistry) PMID:26975248
- jumu (jumeau): (embryonic stage 10, immunohistochemistry) PMID:10887088
- vnd (ventral nervous system defective): (embryonic stage 11, RNA in situ) PMID:9832512
- cas (castor): (embryonic stage, RNA in situ) PMID:1339340; (embryonic stage 11, in situ reporter) PMID:1339340
- klu (klumpfuss): (embryonic stage 11, immunohistochemistry) PMID:9192868
- exex (extra-extra): (embryonic stage, immunohistochemistry) PMID:26975248; (larval stage, immunohistochemistry) PMID:26975248
- HGTX (HGTX): (larval stage, immunohistochemistry) PMID:26975248; (embryonic stage 11, RNA in situ) PMID:12128210; 2 more
- run (runt): (larval stage, immunohistochemistry) PMID:26975248; (embryonic stage, immunohistochemistry) PMID:26975248
